# hereditary spastic paraplegia 85

Organism: Rattus norvegicus
Source: Alliance of Genome Resources disease annotations
Evidence codes: IEA electronic annotation

A hereditary spastic paraplegia characterized by onset of motor symptoms (e.g. spasticity and hyperreflexia of the lower limbs) in the first few years of life that has material basis in homozygous or compound heterozygous mutation in the RNF170 gene on chromosome 8p11.21.

Associated genes (1):
- Rnf170 (ring finger protein 170): implicated via orthology, IEA based on RNF170 (Hsa)

Identifier: DOID:0112345
Synonyms: spastic paraplegia 85 autosomal recessive; SPG85
Parent terms: is a autosomal recessive disease; is a hereditary spastic paraplegia
